Hyperglutaminemia
Homo sapiens, Human Phenotype Ontology gene annotations

The concentration of glutamine in the blood circulation is above the upper limit of normal.

Identifier: HP:0003217
Synonyms: Elevated glutamine concentration; Elevated glutamine level; Elevated glutamine level in blood; High plasma glutamine; Increased glutamine concentration; Increased glutamine level
Parent terms: is a Abnormal circulating glutamine concentration

Genes with this phenotype in their diseases (11):
- ASL (argininosuccinate lyase): Argininosuccinic aciduria (ORPHA:23, very frequent); argininosuccinic aciduria (OMIM:207900)
- ASS1 (argininosuccinate synthase 1): citrullinemia type I (OMIM:215700, 14/14)
- CA5A (carbonic anhydrase 5A): hyperammonemic encephalopathy due to carbonic anhydrase VA deficiency (OMIM:615751, 3/4)
- COX16 (cytochrome c oxidase assembly factor COX16): mitochondrial complex IV deficiency, nuclear type 22 (OMIM:619355, 1/2)
- GLS (glutaminase): global developmental delay, progressive ataxia, and elevated glutamine (OMIM:618412, 3/3)
- LIPT1 (lipoyltransferase 1): lipoyl transferase 1 deficiency (OMIM:616299, 1/1)
- NAGS (N-acetylglutamate synthase): Hyperammonemia due to N-acetylglutamate synthase deficiency (ORPHA:927, occasional); hyperammonemia due to N-acetylglutamate synthase deficiency (OMIM:237310, 3/3)
- OTC (ornithine transcarbamylase): ornithine carbamoyltransferase deficiency (OMIM:311250, 12/54)
- PCK1 (phosphoenolpyruvate carboxykinase 1): Phosphoenolpyruvate carboxykinase deficiency (ORPHA:2880, frequent)
- PCK2 (phosphoenolpyruvate carboxykinase 2, mitochondrial): Phosphoenolpyruvate carboxykinase deficiency (ORPHA:2880, frequent)
- SLC7A7 (solute carrier family 7 member 7): Lysinuric protein intolerance (ORPHA:470, frequent)
